deoxyribonucleotide metabolic process
Aspergillus nidulans FGSC A4, Gene Ontology annotations

The chemical reactions and pathways involving a deoxyribonucleotide, a compound consisting of deoxyribonucleoside (a base linked to a deoxyribose sugar) esterified with a phosphate group at either the 3' or 5'-hydroxyl group of the sugar.

Identifier: GO:0009262
Synonyms: deoxyribonucleotide metabolism
Parent terms: is a metabolic process
Child terms with annotated genes: deoxyribonucleotide biosynthetic process (2); deoxyribonucleotide catabolic process (1)
Aspect: biological process
Evidence codes: IBA biological aspect of ancestor

Genes annotated directly (1):
- ANIA_00846 (uncharacterized protein): involved in, IBA

Further genes annotated to more specific terms (3):
ANIA_04772, ANIA_04380, ANIA_00067
